Japanese encephalitis
Homo sapiens, Rat Genome Database disease ontology annotations

A viral infectious disease that results in infection located in brain, has material basis in Japanese encephalitis virus (Orthoflavivirus japonicum), which is transmitted by Culex tritaeniorhynchus mosquito bite. The infection has symptom headache, has symptom high fever, has symptom neck stiffness, has symptom stupor, has symptom disorientation, has symptom coma, has symptom tremors, has symptom convulsions, and has symptom spastic paralysis.

Identifier: DOID:10844
Synonyms: Japanese B Encephalitis; Japanese B Viral Encephalitis
Parent terms: is a Flavivirus Infections; is a Arbovirus Encephalitis
Evidence codes: ISO sequence orthology

Genes annotated directly (2):
- CAMK2N1 (calcium/calmodulin dependent protein kinase II inhibitor 1): ISO PMID:17010311
- RIPK3 (receptor interacting serine/threonine kinase 3): ameliorates, ISO PMID:32265853
